# PMC6609962-DC181712SupplementaryData2.xlsx-Table S1 A1C Variants In MR-Unnamed 5 NR3C2

Organism: Homo sapiens
Source: Enrichr library Rummagene transcription factors
Set type: gene sets mined from supplementary tables of open-access papers
Resource: https://rummagene.com/

Genes (39):
- ABO (ABO, alpha 1-3-N-acetylgalactosaminyltransferase and alpha 1-3-galactosyltransferase)
- ADCY5 (adenylate cyclase 5)
- ARAP1 (ArfGAP with RhoGAP domain, ankyrin repeat and PH domain 1)
- ATAD2B (ATPase family AAA domain containing 2B)
- ATP11A (ATPase phospholipid transporting 11A)
- ATXN2 (ataxin 2)
- BET1L (Bet1 golgi vesicular membrane trafficking protein like)
- CDH3 (cadherin 3)
- CDKAL1 (CDKAL1 threonylcarbamoyladenosine tRNA methylthiotransferase)
- CDT1 (chromatin licensing and DNA replication factor 1)
- CITED2 (Cbp/p300 interacting transactivator with ED-rich tail 2)
- CNTN5 (contactin 5)
- DGKB (diacylglycerol kinase beta)
- ERAL1 (Era like 12S mitochondrial rRNA chaperone 1)
- FADS2 (fatty acid desaturase 2)
- FAM234A (family with sequence similarity 234 member A)
- FN3KRP (fructosamine 3 kinase related protein)
- FOXN2 (forkhead box N2)
- FREM3 (FRAS1 related extracellular matrix 3)
- FTO (FTO alpha-ketoglutarate dependent dioxygenase)
- GAS6 (growth arrest specific 6)
- KL (klotho)
- KLF4 (KLF transcription factor 4)
- MTAP (methylthioadenosine phosphorylase)
- MTNR1B (melatonin receptor 1B)
- MYO9B (myosin IXB)
- PDX1 (pancreatic and duodenal homeobox 1)
- PHB2 (prohibitin 2)
- S1PR3 (sphingosine-1-phosphate receptor 3)
- SENP1 (SUMO specific peptidase 1)
- SLC20A2 (solute carrier family 20 member 2)
- SLC2A2 (solute carrier family 2 member 2)
- SLC30A8 (solute carrier family 30 member 8)
- SPTA1 (spectrin alpha, erythrocytic 1)
- SYF2 (SYF2 pre-mRNA splicing factor)
- SYN2 (synapsin II)
- TCF7L2 (transcription factor 7 like 2)
- TMPRSS6 (transmembrane serine protease 6)
- USP4 (ubiquitin specific peptidase 4)

Study: PMC6609962
